Organism: Mus musculus
Source: PathWhiz, Enrichment Map gene sets
Note: members projected from human orthologs

Genes (10):
- Aldoa (aldolase A, fructose-bisphosphate)
- Pfkm (phosphofructokinase, muscle)
- Eno1b (enolase 1B, retrotransposed)
- Tpi1 (triosephosphate isomerase 1)
- Pgam2 (phosphoglycerate mutase 2)
- Galm (galactose mutarotase)
- Gpi1 (glucose-6-phosphate isomerase 1)
- Hk2 (hexokinase 2)
- G6pc1 (glucose-6-phosphatase catalytic subunit 1)
- Pklr (pyruvate kinase liver and red blood cell)

Pathway: Fanconi-Bickel Syndrome
Identifier: PW122116
